Phenotype: gustatory aversive learning abnormal
Species: Caenorhabditis elegans
Database: WormBase phenotype annotations
Description: Variations in the aversion of animals to substances sensed by gustation (taste) previously associated with an aversive stimuli during a gustation training protocol, compared to control. For example, C. elegans animals can be trained to associate the taste of a substance (e.g. sodium chloride, normally an attractant) to an aversive stimuli (e.g. starvation) so that trained worms will avoid the substance in the absence of the aversive stimuli. Animals with this phenotype will not exhibit the same aversion to the substance as compared to control animals.
Identifier: WBPhenotype:0002598
Parent terms: is a gustatory learning abnormal

Genes whose perturbation gives this phenotype (2):
- capa-1 (LYMARV-amide): (allele) WBPaper00059641
- nmur-1 (G-protein coupled receptors family 1 profile domain-containing protein): (allele) WBPaper00059641
